behavioral fear response
Rattus norvegicus, Gene Ontology annotations

An acute behavioral change resulting from a perceived external threat.

Identifier: GO:0001662
Synonyms: behavioural fear response
Parent terms: is a behavioral defense response; is a fear response
Aspect: biological process
Evidence codes: IBA biological aspect of ancestor; IDA direct assay; IEA electronic annotation; IMP mutant phenotype; ISO sequence orthology; ISS sequence or structural similarity; NAS non-traceable author statement

Genes annotated directly (12):
- Adcyap1 (adenylate cyclase activating polypeptide 1): involved in, IDA PMID:17641738
- Deaf1 (DEAF1 transcription factor): involved in, ISO
- Drd4 (dopamine receptor D4): involved in, IMP PMID:16708027
- Esr2 (estrogen receptor 2): involved in, IDA PMID:15514081
- Grin2b (glutamate ionotropic receptor NMDA type subunit 2B): acts upstream of or within, ISO | involved in, IMP PMID:21285873; IEA
- Hcrt (hypocretin neuropeptide precursor): involved in, NAS PMID:14614918
- Htr1a (5-hydroxytryptamine receptor 1A): involved in, ISS; ISO
- Htr2c (5-hydroxytryptamine receptor 2C): involved in, ISS; ISO
- Mapk8ip2 (mitogen-activated protein kinase 8 interacting protein 2): involved in, IEA; ISO
- Mdk (midkine): involved in, IEA; ISO
- Npy2r (neuropeptide Y receptor Y2): involved in, IMP PMID:11830176
- Taar4 (trace amine-associated receptor 4): involved in, IBA

Genes annotated directly: acts upstream of or within, ISO (35):
- Als2 (alsin Rho guanine nucleotide exchange factor ALS2)
- Ankfn1 (ankyrin-repeat and fibronectin type III domain containing 1)
- Asic1 (acid sensing ion channel subunit 1)
- Asic4 (acid sensing ion channel subunit family member 4)
- Atp1a2 (ATPase Na+/K+ transporting subunit alpha 2)
- Bcl2 (BCL2, apoptosis regulator)
- Bdnf (brain-derived neurotrophic factor)
- Brinp1 (BMP/retinoic acid inducible neural specific 1)
- Cacna1e (calcium voltage-gated channel subunit alpha1 E)
- Comt (catechol-O-methyltransferase)
- Dbi (diazepam binding inhibitor, acyl-CoA binding protein)
- Dpp4 (dipeptidylpeptidase 4)
- Drd1 (dopamine receptor D1)
- Eif4e (eukaryotic translation initiation factor 4E)
- Eif4g1 (eukaryotic translation initiation factor 4 gamma 1)
- Fbxl20 (F-box and leucine-rich repeat protein 20)
- Gabra5 (gamma-aminobutyric acid type A receptor subunit alpha 5)
- Grik2 (glutamate ionotropic receptor kainate type subunit 2)
- Grm7 (glutamate metabotropic receptor 7)
- Kctd16 (potassium channel tetramerization domain containing 16)
- Large1 (LARGE xylosyl- and glucuronyltransferase 1)
- Lypd1 (Ly6/Plaur domain containing 1)
- Mecp2 (methyl CpG binding protein 2)
- Morc1 (MORC family CW-type zinc finger 1)
- Neurod2 (neuronal differentiation 2)
- Nr2e1 (nuclear receptor subfamily 2, group E, member 1)
- Pde8b (phosphodiesterase 8B)
- Penk (proenkephalin)
- Rps6kb1 (ribosomal protein S6 kinase B1)
- Slc1a1 (solute carrier family 1 member 1)
- Slitrk4 (SLIT and NTRK-like family, member 4)
- Spire1 (spire-type actin nucleation factor 1)
- Usp46 (ubiquitin specific peptidase 46)
- Vdac1 (voltage-dependent anion channel 1)
- Vdac3 (voltage-dependent anion channel 3)

Shown not to apply (1):
- Grm7 : involved in, ISO
